Alexithymia
Homo sapiens, DisGeNET, all sources

UMLS: C0002020
Class: Mental or Behavioral Dysfunction

Score 0.1 to 0.3 (1):
THAS

Score below 0.1, mostly text-mined (38):
- SLC6A4 (solute carrier family 6 member 4)
- COMT (catechol-O-methyltransferase)
- BDNF (brain derived neurotrophic factor)
- DRD2 (dopamine receptor D2)
- KRT7 (keratin 7)
- OXTR (oxytocin receptor)
- TAL1 (TAL bHLH transcription factor 1, erythroid differentiation factor)
- SCLY (selenocysteine lyase)
- ANKK1 (ankyrin repeat and kinase domain containing 1)
- ARSD (arylsulfatase D)
- SERPING1 (serpin family G member 1)
- CAST (calpastatin)
- CASP8 (caspase 8)
- ACE (angiotensin I converting enzyme)
- ESR1 (estrogen receptor 1)
- HTR1A (5-hydroxytryptamine receptor 1A)
- IL1A (interleukin 1 alpha)
- IL1B (interleukin 1 beta)
- IL6 (interleukin 6)
- IL18 (interleukin 18)
- PAFAH1B1 (platelet activating factor acetylhydrolase 1b regulatory subunit 1)
- TAS2R38 (taste 2 receptor member 38)
- REN (renin)
- ACSM3 (acyl-CoA synthetase medium chain family member 3)
- TBCA (tubulin folding cofactor A)
- TNF (tumor necrosis factor)
- YWHAE (tyrosine 3-monooxygenase/tryptophan 5-monooxygenase activation protein epsilon)
- CHST3 (carbohydrate sulfotransferase 3)
- BAG3 (BAG cochaperone 3)
- ARHGAP32 (Rho GTPase activating protein 32)
- SF3B1 (splicing factor 3b subunit 1)
- TET2 (tet methylcytosine dioxygenase 2)
- ATF7IP (activating transcription factor 7 interacting protein)
- TP53AIP1 (tumor protein p53 regulated apoptosis inducing protein 1)
- GOLPH3 (golgi phosphoprotein 3)
- ASXL1 (ASXL transcriptional regulator 1)
- TMEM278 (transmembrane protein 278)
- LOC110806262
